Organism: Mus musculus
Source: miEAA, Cellular miRNAome Highly expressed mature

microRNAs (14):
- mmu-miR-192-5p
- mmu-miR-141-3p
- mmu-miR-22-3p
- mmu-miR-181a-5p
- mmu-miR-26a-5p
- mmu-let-7c-5p
- mmu-miR-27a-3p
- mmu-miR-143-3p
- mmu-miR-191-5p
- mmu-let-7f-5p
- mmu-miR-182-5p
- mmu-miR-30a-5p
- mmu-miR-21a-5p
- mmu-miR-10a-5p

microRNA set: Highly expressed in Biliosphere
